Organism: Homo sapiens
Source: miEAA, miRTarBase mature

microRNAs (1):
- hsa-miR-1180-3p

microRNA set: FUT7
